Organism: Mus musculus
Source: Gene Ontology annotations
Aspect: biological process
Evidence codes: IBA biological aspect of ancestor; IEA electronic annotation; IMP mutant phenotype; ISO sequence orthology

Genes annotated directly (8):
- Myog (myogenin): involved in, IMP PMID:8393145; IBA
- Bcl2 (B cell leukemia/lymphoma 2): acts upstream of or within, IMP (positively regulates skeletal muscle fiber development) PMID:11146504
- Lmod3 (leiomodin 3 (fetal)): involved in, IEA; ISO
- Myod1 (myogenic differentiation 1): involved in, IBA
- Myf6 (myogenic factor 6): involved in, IBA
- Shox2 (SHOX homeobox 2): involved in, IMP PMID:21156168
- Myf5 (myogenic factor 5): involved in, IBA
- Actn3 (actinin alpha 3): involved in, IMP (results in development of fast muscle tissue) PMID:18178581

GO term: positive regulation of skeletal muscle fiber development
Any process that activates, maintains or increases the rate of skeletal muscle fiber development. Muscle fibers are formed by the maturation of myotubes. They can be classed as slow, intermediate/fast or fast.
Identifier: GO:0048743
Synonyms: positive regulation of skeletal muscle fibre development; positive regulation of skeletal myofiber development; positive regulation of skeletal myofibre development; up regulation of skeletal muscle fiber development; up-regulation of skeletal muscle fiber development; upregulation of skeletal muscle fiber development
Parent terms: is a positive regulation of cell development; is a positive regulation of skeletal muscle tissue development; is a regulation of skeletal muscle fiber development; is a positive regulation of striated muscle cell differentiation
Regulates: positively regulates skeletal muscle fiber development
